Organism: Homo sapiens
Source: Enrichr library Rummagene kinases
Set type: gene sets mined from supplementary tables of open-access papers
Resource: https://rummagene.com/

Genes (33):
AKT1, AKT2, AKT3, ALK, APC, AR, ARAF, ARID1A, ARID2, ASXL1, ATM, ATR, ATRX, AURKA, AURKB, AXL, BAP1, BCL2, BCOR, BRAF, BRCA1, BRCA2, BTK, CARD11, CBL,
CCND1, CCND2, CCND3, CCNE1, CD79A, CDC73, CDH1, CDK12

Set: PMC5078889-12916 2016 705 MOESM1 ESM.docx-1-ABL1 ABL1
Study: PMC5078889
